# Radioulnar Synostosis

Organism: Homo sapiens
Source: Harmonizome dataset DisGeNET Gene-Disease Associations
Set type: disease
Association: gene-disease associations curated from genetic association studies
Measurement: genetic association by data aggregation from genome-wide association and other genetic association studies

OMIM mapping confirmed by DO. [SN]. (Human Disease Ontology, DOID_9827)

Genes (66):
POR, CLIP2, CPLX1, RASA2, RAD21, KAT6B, KRAS, HDAC8, NOG, CCR7, SETBP1, APC, SETD5, NRAS, CANT1, CTBP1, FGFRL1, NIPBL, SALL4, PTPN11, LZTR1, SOS1, LETM1, COLEC11, MRAS,
GTF2IRD1, ESCO2, A2ML1, MECOM, RIT1, RRAS, DONSON, RAF1, TBL2, LIMK1, DHODH, FGFR2, MAF, BAZ1B, TWIST1, B4GALT7, GTF2I, BRAF, LRP4, CHST3, SMC3, TBX5, SOS2, KMT2A, EFTUD2,
B3GAT3, BCOR, COLEC10, NSD2, TBX22, RPL26, ELN, SF3B4, FMN1, PIEZO2, SMC1A, XYLT1, SMAD6, MASP1, RFC2, HOXA11

Link: https://www.disgenet.org/browser/0/1/0/C0158761
